regulation of endocytosis
Candida dubliniensis CD36, Gene Ontology annotations

Any process that modulates the frequency, rate or extent of endocytosis.

Identifier: GO:0030100
Parent terms: is a regulation of transport; is a regulation of cellular component organization
Regulates: regulates endocytosis
Aspect: biological process
Evidence codes: IEA electronic annotation

Genes annotated directly (1):
- CDC24 (Rho family guanine nucleotide exchange factor): acts upstream of or within, IEA
